Organism: Homo sapiens
Source: MSigDB 2026.2.Hs, Human Phenotype Ontology

Members (24):
- ABCB11 (ATP binding cassette subfamily B member 11)
- ABCB4 (ATP binding cassette subfamily B member 4)
- ATP8B1 (ATPase phospholipid transporting 8B1)
- CC2D2A (coiled-coil and C2 domain containing 2A)
- CEP290 (centrosomal protein 290)
- CLDN1 (claudin 1)
- CYP7B1 (cytochrome P450 family 7 subfamily B member 1)
- DCDC2 (doublecortin domain containing 2)
- FARSB (phenylalanyl-tRNA synthetase subunit beta)
- HSD17B4 (hydroxysteroid 17-beta dehydrogenase 4)
- IFT56 (intraflagellar transport 56)
- KIF12 (kinesin family member 12)
- MED12 (mediator complex subunit 12)
- MICOS13 (mitochondrial contact site and cristae organizing system subunit 13)
- MKS1 (MKS transition zone complex subunit 1)
- NPHP3 (nephrocystin 3)
- PHKG2 (phosphorylase kinase catalytic subunit gamma 2)
- POLG (DNA polymerase gamma, catalytic subunit)
- PSKH1 (protein serine kinase H1)
- RPGRIP1L (RPGRIP1 like)
- SLC37A4 (solute carrier family 37 member 4)
- TMEM216 (transmembrane protein 216)
- TMEM67 (transmembrane protein 67)
- WDR35 (WD repeat domain 35)

Set: HP_BILE_DUCT_PROLIFERATION
Bile duct proliferation. Proliferative changes of the bile ducts. [https://orcid.org/0000-0002-0736-9199]
Exact source: HP:0001408
